GO term: mitochondrial large ribosomal subunit
Species: Dictyostelium discoideum
Database: Gene Ontology annotations
Description: The larger of the two subunits of a mitochondrial ribosome. Two sites on the ribosomal large subunit are involved in translation: the aminoacyl site (A site) and peptidyl site (P site).
Identifier: GO:0005762
Parent terms: is a organellar large ribosomal subunit; is a mitochondrial protein-containing complex; part of mitochondrial ribosome
Aspect: cellular component
Evidence codes: IBA biological aspect of ancestor; IEA electronic annotation; ISS sequence or structural similarity; NAS non-traceable author statement

Genes annotated directly (3):
- DDB_G0278195 (hypothetical protein): part of, IEA; IBA
- DDB_G0279963 (hypothetical protein): part of, IEA; IBA
- mrpl14: part of, NAS PMID:9560439; ISS; IBA

Genes annotated directly: part of, IBA (24):
- DDB_G0290311 (hypothetical protein)
- mrpl15 (ribosomal protein L15, mitochondrial)
- DDB_G0290147 (hypothetical protein)
- DDB_G0283861 (hypothetical protein)
- DDB_G0274959 (hypothetical protein)
- DDB_G0274407 (hypothetical protein)
- DDB_G0281601 (hypothetical protein)
- DDB_G0272140 (hypothetical protein)
- DDB_G0283273 (hypothetical protein)
- DDB_G0275673 (hypothetical protein)
- DDB_G0283275 (hypothetical protein)
- DDB_G0290299 (hypothetical protein)
- mrpl17 (ribosomal protein L17, mitochondrial)
- mrpl6
- mrpl2
- mrpl53 (ribosomal protein L53, mitochondrial)
- mrpl21 (ribosomal protein L21, mitochondrial)
- DDB_G0283823 (hypothetical protein)
- mrpl16
- mrpl34 (ribosomal protein L34, mitochondrial)
- mrpl11
- DDB_G0275829 (hypothetical protein)
- mrpl3 (ribosomal protein L3, mitochondrial)
- mrpl27 (ribosomal protein L27, mitochondrial)
